Cell type: Oec, Brain
Species: Mus musculus
Database: singleCellBase
Papers: DISC:a highly scalable and accurate inference of gene expression and structure for single-cell transcriptomes using semi-supervised deep learning
Tissue: Brain

Markers, PMID 32650816 (1):
Mybpc1
